iron homeostasis variant
Caenorhabditis elegans, WormBase phenotype annotations

Variations in the regulation of levels, transport, and metabolism of iron within an organism compared to control.

Identifier: WBPhenotype:0002046
Parent terms: is a metal homeostasis variant
Child terms with annotated genes: hypersensitive to iron deficiency (1); iron levels decreased (1)

Genes whose perturbation gives this phenotype (6):
- pgp-2 (ABC-type xenobiotic transporter): (allele) WBPaper00050460
- aco-1 (Cytoplasmic aconitate hydratase): (allele) WBPaper00024456
- unc-62 (Homeobox protein unc-62): (RNAi) WBPaper00039832
- ftn-1 (Ferritin): (RNAi) WBPaper00024456; (RNAi) WBPaper00042178
- nfu-1 (NFU1 iron-sulfur cluster scaffold homolog, mitochondrial): (allele) WBPaper00061852
- abtm-1 (ABC transmembrane type-1 domain-containing protein;Iron-sulfur clusters transporter ABCB7, mitochondrial): (RNAi) WBPaper00038292

Further genes annotated to more specific terms (2):
- hif-1 (Hypoxia-inducible factor 1;PAS domain-containing protein)
- ftn-2 (Ferritin)
